# macrophage colony-stimulating factor receptor activity

Organism: Homo sapiens
Source: Gene Ontology annotations
Aspect: molecular function
Evidence codes: IBA biological aspect of ancestor; IEA electronic annotation; IMP mutant phenotype; ISS sequence or structural similarity; NAS non-traceable author statement; TAS traceable author statement

Combining with macrophage colony-stimulating factor (M-CSF) receptor ligand and transmitting the signal from one side of the membrane to the other to initiate a change in cell activity by catalysis of the reaction: ATP + a protein-L-tyrosine = ADP + a protein-L-tyrosine phosphate.

Genes annotated directly (2):
- CSF1R (colony stimulating factor 1 receptor): enables, IMP PMID:20504948; IMP PMID:7683918; TAS PMID:8981357; ISS (has input UniProtKB:Q9JM90); 2 more
- MST1R (macrophage stimulating 1 receptor): enables, TAS PMID:9045873

Complexes and other annotated entities (1):
- IL34-CSF1R complex: enables, NAS PMID:30066957

Identifier: GO:0005011
Synonyms: M-CSF receptor activity; macrophage colony stimulating factor receptor activity
Parent terms: is a transmembrane receptor protein tyrosine kinase activity
